Organism: Bos taurus
Source: Gene Ontology annotations
Aspect: cellular component
Evidence codes: IBA biological aspect of ancestor; IEA electronic annotation; ISS sequence or structural similarity

Genes annotated directly (8):
- RPS26 (ribosomal protein S26): part of, ISS; IBA
- RPS6 (ribosomal protein S6): part of, ISS
- RPS23 (ribosomal protein S23): part of, ISS; IBA
- RPS11 (ribosomal protein S11): part of, IEA; ISS; IBA
- RPS8 (ribosomal protein S8): part of, IEA; IBA
- RPS5 (ribosomal protein S5): part of, ISS; IBA
- RPS18 (ribosomal protein S18): part of, ISS
- LARP4 (La ribonucleoprotein 4): colocalizes with, IEA

Genes annotated directly: part of, IBA (42):
RPS17 E1BGR7 A0A3Q1MFH1 E1BEQ3 RPS4X LOC619131 E1BGR6 A0A3Q1LQD0 RPS27L A0A3Q1MTI8 A0A3Q1MB96 E1BHA5 E1B7A8 FAU LOC101906914 A0A3Q1MP79 A0A3Q1LZ14 LOC511302 RPS15A A0A3Q1LX62 RPS7 RPS27 E1BAT6 E1B8G4 RPS20
RPS13 A0A3Q1LS99 E1BLY1 RPS16 F1MJH2 G3N206 G3N267 G3N0K3 RPS10 RPS19 A0A3Q1MN57 F1MUM6 A0A0A0MPA4 RPS3 A0A3Q1LRX4 A0A3Q1LNV2 LOC107132672

Genes annotated directly: part of, IBA; IEA (8):
- A0A3Q1LNR2
- F1MR01
- RPS12 (ribosomal protein S12)
- RPS2 (ribosomal protein S2)
- RPS24 (ribosomal protein S24)
- RPS25 (ribosomal protein S25)
- RPS9 (ribosomal protein S9)
- RPSA (ribosomal protein SA)

Genes annotated directly: part of, IEA (4):
- RPS3A (ribosomal protein S3A)
- RPS14 (ribosomal protein S14)
- A0ABI0NNG6
- DHX29 (DExH-box helicase 29)

Genes annotated directly: part of, ISS; IBA; IEA (4):
- RPS29 (ribosomal protein S29)
- RPS28 (ribosomal protein S28)
- RPS21 (ribosomal protein S21)
- RPS15 (ribosomal protein S15)

GO term: cytosolic small ribosomal subunit
The small subunit of a ribosome located in the cytosol.
Identifier: GO:0022627
Parent terms: is a small ribosomal subunit; part of cytosolic ribosome
